GOBP_CARDIAC_MUSCLE_TISSUE_DEVELOPMENT
Homo sapiens, MSigDB 2026.2.Hs, GO biological process

cardiac muscle tissue development

Exact source: GO:0048738

Members (194):
CACNA1G, GJA1, KCNK2, SCN5A, CARMN, NPPA, MIR204, FGFR2, NKX2-6, FRS2, RUNX1, RGS4, KRAS, SMAD5, JPH2, EDNRA, MYH6, MYL3, MIR199B, GATA5, PIM1, TPM1, PDGFRB, LRRC10, TNNT2,
MSX1, MIR25, BMPR1A, NOTCH2, HAND1, WT1, TGFBR1, HOPX, CTDP1, TBX3, GJA5, PKP2, ACTN2, KDM6B, MYL7, SGCZ, MIR19B1, MED1, ISL1, TBX5, ZFPM2, NEB, FER1L6, TGFB1, MAML1,
TP73, HEY1, SKI, NEBL, CAV3, MIR222, S1PR1, MEIS1, TBX20, NRG1, MIR548C, AKAP13, CACYBP, ERBB4, NOG, GATA6, MIR208A, SORBS2, FZD7, DKK1, VEGFA, CSRP3, MBD3, TBX2, FOXP1,
NOTCH1, AKAP6, SMAD1, PLEC, TGFBR3, CDK1, MBD1, FOXH1, ACVR1, SGCD, MYOCD, MIR873, MSC, NDUFV2, SIK1, FGF8, HCN4, PRMT1, MYBPC3, MYLK3, MIR509-1, MYLK2, NRAP, MYH7, EDN1,
PAK1, ALPK2, SOX6, SHOX2, MIR19A, GLI1, ASB2, PRICKLE1, YY1, EFNB2, LRP2, TOMM70, FHOD3, MIR590, BMP7, NPPB, ACTC1, TGFB2, MESP1, RBP4, DSG2, BMP10, OBSL1, CCNB1, ARRB2,
SIRT6, FKBP1A, BMP4, FHL2, GSK3A, KAT2A, TNNC1, NKX2-5, DSP, MIR499A, DIPK2A, MSX2, ANKRD1, FES, GATA4, PROX1, TNNI3, ADAMTS9, MYH11, ENG, MYL2, ZFPM1, TTN, MIR200B, ABL1,
DLL1, MEF2C, IGF1, RBPJ, MIR199A1, FGF3, CXADR, RYR2, RGS2, POU4F1, HEY2, MBD2, MIR1-1, DLL4, BMP2, GSK3B, G6PD, PDGFRA, ZIC3, GJB6, MIR24-1, WNT3A, ID2, MIR23A, FGF2,
PDLIM5, ALPK3, MIR195, ADPRHL1, SMAD4, BMP5, TBX18, YAP1, SLC8A1, SMAD7, GREM1, CBY1, VGLL4, CALR, SGCG, IRX3, TCAP, PPARA, NDRG4
